# Metabolism of vitamin K

Organism: Rattus norvegicus
Source: Reactome, Enrichment Map gene sets
Note: members projected from human orthologs

Genes (3):
Ubiad1, Vkorc1, Vkorc1l1

Identifier: 10184485
